EFT1
Saccharomyces cerevisiae, Enrichr library PPI Hub Proteins

Set type: proteins that physically interact with the named protein or belong to its complex
Resource: http://amp.pharm.mssm.edu/X2K

Genes (147):
- SPO12 (Spo12p)
- TEF1 (translation elongation factor EF-1 alpha)
- AAP1 (arginine/alanine aminopeptidase)
- SSA2 (Hsp70 family chaperone SSA2)
- ACC1 (acetyl-CoA carboxylase ACC1)
- SHM2 (glycine hydroxymethyltransferase SHM2)
- TRP3 (bifunctional anthranilate synthase/indole-3-glycerol-phosphate synthase)
- POR1 (porin POR1)
- ICE2 (Ice2p)
- RPP1B (ribosomal protein P1 RPP1B)
- SKP1 (SCF ubiquitin ligase subunit SKP1)
- NPR1 (serine/threonine protein kinase NPR1)
- ABP140 (tRNA(Thr) (cytosine(32)-N(3))-methyltransferase)
- INO1 (inositol-3-phosphate synthase INO1)
- RPP1A (ribosomal protein P1 RPP1A)
- YDJ1 (type I HSP40 co-chaperone YDJ1)
- DPH2 (2-(3-amino-3-carboxypropyl)histidine synthase)
- MRPL22 (mitochondrial 54S ribosomal protein uL22m MRPL22)
- HGH1 (Hgh1p)
- ACT1 (actin)
- CYS4 (cystathionine beta-synthase CYS4)
- ERD2 (Erd2p)
- HMO1 (Hmo1p)
- MAS1 (mitochondrial processing peptidase)
- MET18 (Met18p)
- RPL18A (60S ribosomal protein eL18 RPL18A)
- MRPL9 (mitochondrial 54S ribosomal protein uL3m MRPL9)
- ADH3 (alcohol dehydrogenase ADH3)
- NCE102 (Nce102p)
- ASP1 (asparaginase ASP1)
- RIX7 (putative AAA family ATPase RIX7)
- NUP1 (FG-nucleoporin NUP1)
- LTE1 (mitotic regulator LTE1)
- TYR1 (prephenate dehydrogenase (NADP(+)))
- CNS1 (HSP70/90 family co-chaperone CNS1)
- TOS1 (Tos1p)
- SSK1 (mitogen-activated protein kinase kinase kinase SSK1)
- NPA3 (GTPase NPA3)
- DBP8 (ATP-dependent RNA helicase DBP8)
- NOP13 (Nop13p)
- GLT1 (glutamate synthase (NADH))
- PSF2 (DNA replication protein PSF2)
- ILV2 (acetolactate synthase catalytic subunit)
- APA1 (bifunctional AP-4-A phosphorylase/ADP sulfurylase)
- RNR1 (ribonucleotide-diphosphate reductase subunit RNR1)
- SMI1 (Smi1p)
- ARI1 (carbonyl reductase (NADPH-dependent) ARI1)
- NOG2 (putative GTPase NOG2)
- GTR1 (Rag GTPase GTR1)
- DPH1 (2-(3-amino-3-carboxypropyl)histidine synthase)
- HSP26 (chaperone protein HSP26)
- CDC28 (cyclin-dependent serine/threonine-protein kinase CDC28)
- SIW14 (putative tyrosine protein phosphatase SIW14)
- DBP6 (putative ATP-dependent RNA helicase DBP6)
- DPH5 (diphthine synthase)
- TEF4 (translation elongation factor EF1B gamma)
- HHF1 (histone H4)
- ERP2 (Erp2p)
- CAR2 (ornithine-oxo-acid transaminase)
- FAR11 (Far11p)
- TUB3 (alpha-tubulin TUB3)
- ACS2 (acetate--CoA ligase ACS2)
- PSA1 (mannose-1-phosphate guanylyltransferase)
- SPT5 (transcription elongation factor SPT5)
- RPP2A (ribosomal protein P2 RPP2A)
- PEX13 (peroxin PEX13)
- CMK1 (calmodulin-dependent protein kinase CMK1)
- SMC3 (cohesin subunit SMC3)
- ADE17 (bifunctional phosphoribosylaminoimidazolecarboxamide formyltransferase/IMP cyclohydrolase ADE17)
- SIS1 (type II HSP40 co-chaperone SIS1)
- YET1 (Yet1p)
- GND1 (phosphogluconate dehydrogenase (decarboxylating) GND1)
- LCB2 (serine C-palmitoyltransferase LCB2)
- MET13 (methylenetetrahydrofolate reductase (NAD(P)H) MET13)
- SWI1 (Swi1p)
- RAD51 (recombinase RAD51)
- PDB1 (pyruvate dehydrogenase (acetyl-transferring) subunit E1 beta)
- SWH1 (oxysterol-binding protein related protein SWH1)
- SSQ1 (Hsp70 family ATPase SSQ1)
- TIM50 (protein translocase subunit TIM50)
- CDC55 (protein phosphatase 2A regulatory subunit CDC55)
- DOM34 (ribosome dissociation factor DOM34)
- SSE1 (adenyl-nucleotide exchange factor SSE1)
- NIP7 (ribosome biosynthesis protein NIP7)
- PIN4 (Pin4p)
- MOT1 (DNA-binding ATPase)
- EMP47 (Emp47p)
- ERG13 (hydroxymethylglutaryl-CoA synthase)
- IES3 (Ies3p)
- ASR1 (ubiquitin-protein ligase ASR1)
- SAM1 (methionine adenosyltransferase SAM1)
- MAE1 (malate dehydrogenase (oxaloacetate-decarboxylating))
- CCT3 (chaperonin-containing T-complex subunit CCT3)
- GDH1 (glutamate dehydrogenase (NADP(+)) GDH1)
- DED81 (asparagine--tRNA ligase DED81)
- LSP1 (lipid-binding protein LSP1)
- RRT2 (diphthamide synthase)
- NAF1 (RNA-binding snoRNP assembly protein)
- FIP1 (cleavage polyadenylation factor subunit FIP1)
- NAM7 (ATP-dependent RNA helicase NAM7)
- VID24 (glucose-induced degradation complex subunit VID24)
- GWT1 (glucosaminyl-phosphotidylinositol O-acyltransferase)
- SSA1 (Hsp70 family ATPase SSA1)
- LAC1 (sphingosine N-acyltransferase LAC1)
- TRP2 (anthranilate synthase TRP2)
- URA7 (CTP synthase URA7)
- SSB2 (Hsp70 family ATPase SSB2)
- PRS3 (ribose phosphate diphosphokinase subunit PRS3)
- IPP1 (inorganic diphosphatase IPP1)
- RPT6 (proteasome regulatory particle base subunit RPT6)
- LST8 (TOR complex subunit LST8)
- SQT1 (Sqt1p)
- PTC3 (type 2C protein phosphatase PTC3)
- LYS12 (homoisocitrate dehydrogenase)
- PHB2 (prohibitin subunit PHB2)
- HCH1 (Hch1p)
- VPS13 (membrane morphogenesis protein VPS13)
- RPL23A (60S ribosomal protein uL14 RPL23A)
- SEC15 (Rab GTPase-binding exocyst subunit SEC15)
- ARO8 (bifunctional 2-aminoadipate transaminase/aromatic-amino-acid:2-oxoglutarate transaminase)
- MIS1 (trifunctional formate-tetrahydrofolate ligase/methenyltetrahydrofolate cyclohydrolase/methylenetetrahydrofolate dehydrogenase MIS1)
- GLN1 (glutamate--ammonia ligase)
- ILV3 (dihydroxy-acid dehydratase ILV3)
- SIN3 (transcriptional regulator SIN3)
- AHA1 (Aha1p)
- VAS1 (valine--tRNA ligase)
- GTT3 (Gtt3p)
- RVB2 (RuvB family ATP-dependent DNA helicase reptin)
- GCN5 (histone acetyltransferase GCN5)
- YHB1 (flavohemoglobin)
- HSC82 (Hsp90 family chaperone HSC82)
- BAP2 (branched-chain amino acid permease BAP2)
- MED7 (mediator complex subunit MED7)
- PRS1 (ribose phosphate diphosphokinase subunit PRS1)
- RET2 (coatomer subunit delta)
- VMA4 (H(+)-transporting V1 sector ATPase subunit E)
- SSB1 (Hsp70 family ATPase SSB1)
- BCP1 (protein-transporting protein BCP1)
- ALD6 (aldehyde dehydrogenase (NADP(+)) ALD6)
- RPL30 (60S ribosomal protein eL30 RPL30)
- STB6 (Stb6p)
- NOP58 (RNA-processing protein NOP58)
- ARO1 (pentafunctional protein ARO1p)
- SIR2 (NAD-dependent histone deacetylase SIR2)
- CCT5 (chaperonin-containing T-complex subunit CCT5)
- FMP41 (Fmp41p)
- RPP0 (60S ribosomal protein uL10 RPP0)
